Disease: Nephroblastoma
Species: Homo sapiens
Database: DisGeNET, curated associations
UMLS: C0027708
Class: Neoplastic Process

Associated genes (36):
- GPC3 (glypican 3): score 0.80; CGI, CTD, GENOMICS_ENGLAND, ORPHANET; 2 papers
- WT1 (WT1 transcription factor): score 0.80; CGI, CTD, GENOMICS_ENGLAND, ORPHANET, UNIPROT; 8 papers
- BRCA2 (BRCA2 DNA repair associated): score 0.72; CTD, GENOMICS_ENGLAND, ORPHANET; 4 papers
- DICER1 (dicer 1, ribonuclease III): score 0.67; CGI, CTD; 1 papers
- H19 (H19 imprinted maternally expressed transcript): score 0.63; CTD, ORPHANET; 0 papers
- TRIP13 (thyroid hormone receptor interactor 13): score 0.62; CTD, ORPHANET; 1 papers
- TRIM28 (tripartite motif containing 28): score 0.62; GENOMICS_ENGLAND, ORPHANET; 2 papers
- REST (RE1 silencing transcription factor): score 0.61; CTD, ORPHANET; 1 papers
- VHL (von Hippel-Lindau tumor suppressor): score 0.51; CTD; 1 papers
- IGF2 (insulin like growth factor 2): score 0.50; CTD; 1 papers
- TP53 (tumor protein p53): score 0.50; CTD; 1 papers
- CDKN1C (cyclin dependent kinase inhibitor 1C): score 0.48; GENOMICS_ENGLAND; 1 papers
- DIS3L2 (DIS3 like 3'-5' exoribonuclease 2): score 0.44; ORPHANET; 0 papers
- POU6F2 (POU class 6 homeobox 2): score 0.42; ORPHANET; 0 papers
- CTNNB1 (catenin beta 1): score 0.40; CTD; 2 papers
- GPC4 (glypican 4): score 0.40; CTD; 0 papers
- MYCN (MYCN proto-oncogene, bHLH transcription factor): score 0.40; CTD; 1 papers
- AMER1 (APC membrane recruitment protein 1): score 0.40; CTD; 1 papers
- CTCF (CCCTC-binding factor): score 0.34; UNIPROT; 0 papers
- SIX2 (SIX homeobox 2): score 0.34; CTD; 1 papers
- DROSHA (drosha ribonuclease III): score 0.33; CTD; 1 papers
- DGCR8 (DGCR8 microprocessor complex subunit): score 0.32; CTD; 1 papers
- MLLT1 (MLLT1 super elongation complex subunit): score 0.31; CTD; 1 papers
- SIX1 (SIX homeobox 1): score 0.31; CTD; 1 papers
- ASXL1 (ASXL transcriptional regulator 1): score 0.31; CTD; 1 papers
- COL6A3 (collagen type VI alpha 3 chain): score 0.30; CTD; 1 papers
- MAX (MYC associated transcriptional regulator X): score 0.30; CTD; 1 papers
- MAP3K4 (mitogen-activated protein kinase kinase kinase 4): score 0.30; CTD; 1 papers
- NONO (non-POU domain containing octamer binding): score 0.30; CTD; 1 papers
- TTN (titin): score 0.30; UNIPROT; 0 papers
- ARID1A (AT-rich interaction domain 1A): score 0.30; CTD; 1 papers
- GLIPR1 (GLI pathogenesis related 1): score 0.30; CTD; 1 papers
- BCOR (BCL6 corepressor): score 0.30; CTD; 1 papers
- XPO5 (exportin 5): score 0.30; CTD; 1 papers
- BCORL1 (BCL6 corepressor like 1): score 0.30; CTD; 1 papers
- PALB2 (partner and localizer of BRCA2): score 0.30; CGI; 0 papers
